Cancer cell, Lung, Lung Cancer
Homo sapiens, CellMarker 2.0

Cell Ontology: CL:0001064
Papers: Detection of cytokeratin-19 transcripts by reverse transcriptase-polymerase chain reaction in lung cancer cell lines and blood of lung cancer patients. Laboratory investigation; a journal of technical methods and pathology 1997 (PMID 9314945) | Potentially functional genetic variants in the complement-related immunity gene-set are associated with non-small cell lung cancer survival. International journal of cancer 2019 (PMID 30259978) | Genetic variants in RUNX3, AMD1 and MSRA in the methionine metabolic pathway and survival in nonsmall cell lung cancer patients. International journal of cancer 2019 (PMID 30650190) | Integrative and comparative genomic analyses identify clinically relevant pulmonary carcinoid groups and unveil the supra-carcinoids. Nature communications 2019 (PMID 31431620) | Liquid Biopsy for Cancer: Review and Implications for the Radiologist. Radiology 2019 (PMID 31746691) | Potentially functional genetic variants in PLIN2, SULT2A1 and UGT1A9 genes of the ketone pathway and survival of nonsmall cell lung cancer. International journal of cancer 2020 (PMID 32072637) | The ZAR1 protein in cancer; from epigenetic silencing to functional characterisation and epigenetic therapy of tumour suppressors. Biochimica et biophysica acta. Reviews on cancer 2020 (PMID 32828887) | PTK7-Targeting CAR T-Cells for the Treatment of Lung Cancer and Other Malignancies. Frontiers in immunology 2021 (PMID 34475869)
Tissue: Lung
Condition: Lung Cancer

Marker genes (27):
- ALK (ALK receptor tyrosine kinase): review (PMID 31746691)
- AMD1 (adenosylmethionine decarboxylase 1): experiment (PMID 30650190)
- ANGPTL3 (angiopoietin like 3): experiment (PMID 31431620)
- BRAF (B-Raf proto-oncogene, serine/threonine kinase): review (PMID 31746691)
- CD3ζ: experiment (PMID 34475869)
- CD8α: experiment (PMID 34475869)
- CTNNB1 S37C: experiment (PMID 34780851)
- EGFR (epidermal growth factor receptor): experiment (PMID 34780851); review (PMID 31746691)
- ERBB4 (erb-b2 receptor tyrosine kinase 4): experiment (PMID 31431620)
- ITGB2 rs3788142: experiment (PMID 30259978)
- KRT19 (keratin 19): reported as CK19; experiment (PMID 9314945)
- MET (MET proto-oncogene, receptor tyrosine kinase): review (PMID 31746691, 35126365)
- MKI67 (marker of proliferation Ki-67): experiment (PMID 31431620)
- MSRA (methionine sulfoxide reductase A): experiment (PMID 30650190)
- PLIN2 (perilipin 2): experiment (PMID 32072637)
- PTK7 (protein tyrosine kinase 7 (inactive)): experiment (PMID 34475869)
- RET (ret proto-oncogene): review (PMID 31746691)
- ROBO1 (roundabout guidance receptor 1): experiment (PMID 31431620)
- ROS1 (ROS proto-oncogene 1, receptor tyrosine kinase): review (PMID 31746691)
- RUNX3 (RUNX family transcription factor 3): experiment (PMID 30650190)
- SBS3: experiment (PMID 34780851)
- SLIT1 (slit guidance ligand 1): experiment (PMID 31431620)
- SULT2A1 (sulfotransferase family 2A member 1): experiment (PMID 32072637)
- TERT (telomerase reverse transcriptase): review (PMID 35126365)
- UGT1A9 (UDP glucuronosyltransferase family 1 member A9): experiment (PMID 32072637)
- VWF rs73049469: experiment (PMID 30259978)
- ZAR1 (zygote arrest 1): experiment (PMID 32828887)
